ZNF449 (zinc finger protein 449)
Homo sapiens, TransmiR v3, ChIP-seq

Level 1: binding at a predicted promoter (51):
hsa-mir-3183, hsa-mir-6846, hsa-mir-548e, hsa-mir-7847, hsa-mir-4779, hsa-mir-6738, hsa-mir-4521, hsa-mir-6886, hsa-mir-12136, hsa-mir-3128, hsa-mir-12128, hsa-mir-6720, hsa-mir-4537, hsa-mir-4731, hsa-mir-615, hsa-mir-5587, hsa-mir-3198-2, hsa-mir-4530, hsa-mir-5584, hsa-mir-652, hsa-mir-10399, hsa-mir-6871, hsa-mir-6807, hsa-mir-1302-5, hsa-mir-4710,
hsa-mir-1180, hsa-mir-6739, hsa-mir-4706, hsa-mir-4773-2, hsa-mir-6724-3, hsa-mir-1296, hsa-mir-6816, hsa-mir-6719, hsa-mir-5586, hsa-mir-4539, hsa-mir-3176, hsa-mir-4258, hsa-mir-4538, hsa-mir-342, hsa-mir-3978, hsa-mir-10a, hsa-mir-10395, hsa-mir-197, hsa-mir-6799, hsa-mir-3944, hsa-mir-4298, hsa-mir-4296, hsa-mir-9898, hsa-mir-3133, hsa-mir-4507,
hsa-mir-1288

Level 2: binding at a promoter supported by high-throughput data (25):
- hsa-mir-25
- hsa-mir-548h-3
- hsa-mir-4747
- hsa-mir-106b
- hsa-mir-640
- hsa-mir-8077
- hsa-mir-1294
- hsa-mir-107
- hsa-mir-93
- hsa-mir-1303
- hsa-mir-7110
- hsa-mir-30a
- hsa-mir-4517
- hsa-mir-4774
- hsa-mir-3653
- hsa-mir-6854
- hsa-mir-648
- hsa-mir-1248
- hsa-mir-6831
- hsa-mir-1539
- hsa-mir-5695
- hsa-mir-6782
- hsa-mir-551b
- hsa-mir-30c-2
- hsa-mir-3192
